# Diabetic mastopathy

Organism: Homo sapiens
Source: Enrichr library Rare Diseases AutoRIF Gene Lists
Set type: genes associated with a disease
Resource: https://amp.pharm.mssm.edu/geneshot/

Genes (225):
CASP3, CCDC14, PPARGC1B, KY, PTCH1, MTDH, OGG1, BID, RELA, TMPRSS4, STAT3, BRCA1, VEGFA, STS, SYK, DENND2B, KRT1, AKR1B1, IRS1, ACYP2, SEMA6A, VIP, HRG, HSPD1, ICAM1,
EPCAM, SMAD2, PRMT2, CYP2D6, AGBL2, CYP3A5, AHR, ANG, IGF1R, TGFB1, MARCO, SNAI2, TCF3, CCNB1, BMI1, CD24, GNGT1, CLDN4, STAT6, PROM1, PRKCA, PRL, MVD, CDKN1B, FOXO3,
CCNB2, NOG, FASN, POMC, TRH, AKR1C1, TKT, JAK2, BAD, TALDO1, ITGB3, TYR, CDC20, CLDN7, TNF, NQO1, IL21R, GLI1, NOTCH1, CDKN1A, COMT, XIAP, BDNF, CYP2J2, ACSS2,
HIF1A, PPARGC1A, BAX, MAK, DCLK1, PABPC1, VEGFC, MTOR, CEACAM1, ZEB1, MKI67, PHGDH, MUSK, BCL2L1, PTS, SPARCL1, FGFR1, ALDH3B1, CDK1, E2F1, KIT, BUB1, ABCB1, ID1, SKP2,
RHOB, CRP, G6PD, PCNA, MMP16, CHIA, LDHA, TPM3, CCN5, PRC1, CD44, SSR3, CSF1, PRKN, POR, REN, CYP3A4, ACACA, E2F3, GAN, STK11, MYC, RPE, ACE, CAD,
CEACAM5, TWIST2, SRC, UCP1, PGR, CTSF, NRG1, PSPH, PKM, EN2, SHBG, KLF4, IL2, IGF1, ATM, THBS1, PTGS1, AKR1C2, CDC42, IGFBP7, HBA1, ADIPOR1, MSC, ABCG2, CISD1,
CDK2, CDC25C, CASP7, TP53, TP63, FTO, TG, RPIA, KLK11, PDK1, INSR, PRKCD, SEMA3B, SMAD3, ADIPOR2, EZH2, ABL2, MUC1, CD4, BCL2, AKR1C3, BORA, PTEN, IL13, HTRA1,
GLI2, NAMPT, SOX1, BCAR3, FREM1, AURKA, NODAL, DKK1, DDIT3, NMS, CYP19A1, CYP1A1, AUH, CLDN3, PGF, ID3, C3, AURKB, POLRMT, ADIPOQ, PFKFB3, IL6, IGFBP3, POU5F1, CIC,
PIK3CA, CD163, MMP9, SFN, EIF3E, CD28, GLA, PRDM14, CCNE2, TWIST1, PGD, CD34, CYP2A6, PTGS2, BCR, DPT, FBP1, PIP, APAF1, PDE3B, PGC, PAK1, ARL2, CDC25A, ERBB2
